Organism: Arabidopsis thaliana
Source: Gene Ontology annotations
Aspect: molecular function
Evidence codes: IBA biological aspect of ancestor; IEA electronic annotation

Genes annotated directly (2):
- ALATS (Alanyl-tRNA synthetase): enables, IBA
- EMB1030 (Alanyl-tRNA synthetase, class IIc): enables, IBA

Genes annotated directly: enables, IEA (10):
AT1G09620, AT1G44835, AT3G23145, AT4G10320, AT4G16510, AT4G18460, EMB2247, EMB2369, OVA2, TWN2

Further genes annotated to more specific terms (1):
- GEK1

GO term: aminoacyl-tRNA deacylase activity
The hydrolysis of an incorrectly aminoacylated tRNA.
Identifier: GO:0002161
Synonyms: aminoacyl-tRNA editing activity
Parent terms: is a carboxylic ester hydrolase activity; is a catalytic activity, acting on a tRNA; is a deacylase activity
Child terms with annotated genes: D-aminoacyl-tRNA deacylase activity (2); Gly-tRNA(Ala) deacylase activity (1)
